# copper ion export from vacuole

Organism: Schizosaccharomyces pombe
Source: Gene Ontology annotations
Aspect: biological process
Evidence codes: EXP inferred from experiment

The directed movement of copper ions out of the vacuole across the vacuolar membrane.

Genes annotated directly (1):
- ctr6 (Cu transporter Ctr6): involved in, EXP PMID:12244050

Identifier: GO:0140145
Parent terms: is a vacuolar transmembrane transport; is a copper ion transmembrane transport
